# mitochondrial complex IV deficiency nuclear type 12

Organism: Caenorhabditis elegans
Source: Alliance of Genome Resources disease annotations
Evidence codes: IEA electronic annotation

A COX deficiency, benign infantile mitochondrial myopathy that has material basis in homozygous mutation in the PET100 gene on chromosome 19p13.2.

Associated genes (1):
- Y53F4B.14 (Protein PET100 homolog, mitochondrial;TPX2 domain-containing protein): implicated via orthology, IEA based on PET100 (Hsa)

Identifier: DOID:0070498
Synonyms: MC4DN12; PET100-RELATED CONDITION
Parent terms: is a autosomal recessive disease; is a COX deficiency, benign infantile mitochondrial myopathy
